Set: regulation of lymphocyte migration
Species: Homo sapiens
Database: Harmonizome dataset GO Biological Process Annotations 2025
Description: Any process that modulates the frequency, rate or extent of lymphocyte migration. (Gene Ontology, GO_2000401)
Link: http://amigo.geneontology.org/amigo/term/GO:2000401
Set type: biological process
Association: gene-biological process associations from curated gene annotations
Measurement: association by literature curation

Genes (13):
ADTRP AKT1 CCR6 GCSAM GPR15LG JAM2 MIA3 MSN PPP1R9B SLC8B1 SPNS2 STK10 WASL
